carbohydrate phosphatase activity
Canis lupus familiaris, Gene Ontology annotations

Catalysis of the reaction: carbohydrate phosphate + H2O = carbohydrate + phosphate.

Identifier: GO:0019203
Parent terms: is a phosphatase activity
Child terms with annotated genes: sugar-phosphatase activity (10)
Aspect: molecular function
Evidence codes: IEA electronic annotation; ISS sequence or structural similarity

Genes annotated directly (1):
- EPM2A (EPM2A glucan phosphatase, laforin): enables, IEA; ISS

Further genes annotated to more specific terms (10):
PFKFB1, G6PC2, G6PC1, TIGAR, G6PC3, FBP2, PFKFB4, PFKFB2, PFKFB3, FBP1
